Gene set: osteopetrosis
Species: Homo sapiens
Database: Harmonizome dataset DISEASES Curated Gene-Disease Association Evidence Scores
Description: An osteosclerosis that has_material_basis_in lack of bone resorption which results_in abnormally hard and brittle bones. (Human Disease Ontology, DOID_13533)
Set type: disease
Association: gene-disease associations by integrating evidence from manual literature curation
Measurement: association by literature curation

Genes (12):
- MIR4315-1 (microRNA 4315-1)
- SNX10 (sorting nexin 10)
- TNFRSF11A (TNF receptor superfamily member 11a)
- CLCN7 (Cl-/H+ antiporter 7)
- TNFSF11 (TNF superfamily member 11)
- OSTM1 (osteoclastogenesis associated transmembrane protein 1)
- MIR4315-2 (microRNA 4315-2)
- TCIRG1 (T cell immune regulator 1, ATPase H+ transporting V0 subunit a3)
- LRP5 (LDL receptor related protein 5)
- CA2 (carbonic anhydrase 2)
- IKBKG (inhibitor of nuclear factor kappa B kinase regulatory subunit gamma)
- ITGB3 (integrin subunit beta 3)
